GO term: cardiogenic plate morphogenesis
Species: Mus musculus
Database: Gene Ontology annotations
Description: The process in which the anatomical structures of the cardiogenic plate are generated and organized. The cardiogenic plate is the first recognizable structure derived from the heart field.
Identifier: GO:0003142
Synonyms: cardiac crescent morphogenesis
Parent terms: is a anatomical structure morphogenesis; part of heart morphogenesis
Aspect: biological process
Evidence codes: IMP mutant phenotype

Genes annotated directly (1):
- Sox17 (SRY (sex determining region Y)-box 17): involved in, IMP PMID:21305474
